Organism: Aspergillus nidulans FGSC A4
Source: Gene Ontology annotations
Aspect: molecular function
Evidence codes: IBA biological aspect of ancestor; IEA electronic annotation

Genes annotated directly (6):
- ANIA_10771 (L-threonylcarbamoyladenylate synthase): enables, IEA
- ANIA_00997 (mitochondrial 54S ribosomal protein mL44): enables, IEA
- ANIA_02139 (DNA 5'-adenosine monophosphate hydrolase): enables, IBA
- ANIA_03135 (PRKRIP1 family protein): enables, IBA; IEA
- ANIA_08712 (translation initiation complex factor eIF1A): enables, IEA
- ANIA_06085 (putative ATP-dependent RNA helicase (Hrh1)): enables, IBA

Further genes annotated to more specific terms (1):
- ANIA_07350 (translation initiation factor 4B)

GO term: double-stranded RNA binding
Binding to double-stranded RNA.
Identifier: GO:0003725
Synonyms: dsRNA binding
Parent terms: is a RNA binding
Child terms with annotated genes: RNA strand-exchange activity (1)
